Troponin i isoforms (TPNI)
Drosophila melanogaster, FlyBase gene groups

Identifier: FBgg0001548
Parent terms: subgroup of Troponin complex subunits (TPN-C)

Members (1):
- wupA (wings up A)
